Organism: Homo sapiens
Source: Gene Ontology annotations
Aspect: biological process
Evidence codes: IDA direct assay; IEA electronic annotation; ISS sequence or structural similarity; NAS non-traceable author statement

Genes annotated directly (3):
- BCL10 (BCL10 immune signaling adaptor): acts upstream of, NAS PMID:16647297
- NR4A3 (nuclear receptor subfamily 4 group A member 3): involved in, ISS; IEA
- KIT (KIT proto-oncogene, receptor tyrosine kinase): involved in, IDA PMID:20100931

GO term: positive regulation of mast cell cytokine production
Any process that activates or increases the frequency, rate, or extent of mast cell cytokine production.
Identifier: GO:0032765
Synonyms: up regulation of mast cell cytokine production; up-regulation of mast cell cytokine production; upregulation of mast cell cytokine production
Parent terms: is a regulation of mast cell cytokine production; is a positive regulation of myeloid leukocyte cytokine production involved in immune response
Regulates: positively regulates mast cell cytokine production
